# negative regulation of establishment of endothelial barrier

Organism: Canis lupus familiaris
Source: Gene Ontology annotations
Aspect: biological process
Evidence codes: IEA electronic annotation

Any process that stops, prevents or reduces the frequency, rate or extent of establishment of endothelial barrier.

Genes annotated directly (2):
- RHOB (ras homolog family member B): involved in, IEA
- S1PR3 (sphingosine-1-phosphate receptor 3): involved in, IEA

Identifier: GO:1903141
Synonyms: down regulation of establishment of endothelial barrier; down-regulation of establishment of endothelial barrier; downregulation of establishment of endothelial barrier
Parent terms: is a negative regulation of endothelial cell development; is a regulation of establishment of endothelial barrier
Regulates: negatively regulates establishment of endothelial barrier
